# Congenital cataract-severe neonatal hepatopathy-global developmental delay syndrome

Organism: Homo sapiens
Source: Orphanet rare diseases and associated genes

A rare genetic disease characterized by congenital cataract, neonatal hepatic failure and cholestatic jaundice, and global developmental delay. Neonatal death due to progressive liver failure has been reported.

Associated genes (1):
- CYP51A1 (cytochrome P450 family 51 subfamily A member 1): disease-causing germline mutation(s), PMID:27878435

Identifier: ORPHA:521432
Parent terms: is a Syndromic genetic cataract; is a Genetic biliary tract disease; is a Rare biliary tract disease; is a Syndromic cataract
